diabetes mellitus
Mus musculus, Rat Genome Database disease ontology annotations

A glucose metabolism disease that is characterized by chronic hyperglycaemia with disturbances of carbohydrate, fat and protein metabolism resulting from defects in insulin secretion, insulin action, or both.

Identifier: DOID:9351
Synonyms: diabetes
Parent terms: is a endocrine system disease; is a glucose metabolism disease
Child terms with annotated genes: Donohue syndrome (1); maturity-onset diabetes of the young (119); microcephaly, epilepsy, and diabetes syndrome (3); thiamine-responsive megaloblastic anemia syndrome (1); pancreatic hypoplasia-diabetes-congenital heart disease syndrome (1); Woodhouse-Sakati syndrome (1); gestational diabetes (109); prediabetes syndrome (18); neonatal diabetes mellitus (18); Combined Cerebellar and Peripheral Ataxia with Hearing Loss and Diabetes Mellitus (1); Diabetes Mellitus, Congenital Autoimmune (1); Insulin-Resistant Diabetes Mellitus, with Acanthosis Nigricans (2); PINEAL HYPERPLASIA, INSULIN-RESISTANT DIABETES MELLITUS, AND SOMATIC ABNORMALITIES (1); Odontochondrodysplasia 2 with Hearing Loss and Diabetes (1); Diabetes Complications (491); Hyperproinsulinemia (1); Diabetes Mellitus, New-Onset after Transplantation (1); Experimental Diabetes Mellitus (606); Martinez-Frias Syndrome (1); Lymphedema-Distichiasis Syndrome with Renal Disease and Diabetes Mellitus (1); Mitchell-Riley Syndrome (1); Diabetes, Deafness, Developmental Delay, and Short Stature Syndrome (1); Bone Marrow Failure and Diabetes Mellitus Syndrome (1); cystic fibrosis-related diabetes (4); type 2 diabetes mellitus (742); type 1 diabetes mellitus (267)
Further genes annotated only to more specific terms: 1191
Evidence codes: EXP inferred from experiment; IAGP association of genotype and phenotype; IDA direct assay; IEP expression pattern; IMP mutant phenotype; ISO sequence orthology

Genes annotated directly (221):
- Mir223: ISO PMID:26717922
- Cyp1a1: ISO PMID:11996959
- Igf1r: IAGP PMID:16642022; ISO PMID:27411924
- Serpina7: ISO PMID:8742570
- Apoh: ISO PMID:18695102; ISO PMID:9377806
- Cavin1: ISO from ClinVar PMID:25741868
- Glcci1: treatment, ISO PMID:27174202
- Kcnj11: IAGP PMID:19065048; ISO from ClinVar PMID:10049691; ISO PMID:15292329; 1 more
- Appl1 (adaptor protein, phosphotyrosine interaction, PH domain and leucine zipper containing 1): ISO from ClinVar PMID:25741868
- Mir29a: ISO PMID:32544883 | exacerbates, ISO PMID:32544883
- Pparg: ISO from CTD PMID:16168052; ISO from ClinVar PMID:19748282
- Eif2ak3: ISO from ClinVar PMID:25741868
- Mt2: ISO from CTD PMID:27122239
- Hp (haptoglobin): ISO PMID:12540619
- Shbg: ISO PMID:18346991
- Aqp4: ISO PMID:19748503
- Cp: ISO from CTD PMID:12572680; ISO from ClinVar PMID:16199547
- Ctsb: onset, ISO PMID:18706099
- Glud1: ISO from ClinVar PMID:25741868
- Cyp11b2: ISO PMID:11687612
- Ptpn22: ISO PMID:18764813
- Dll4: IEP PMID:30886104; ISO PMID:30886104 | ameliorates, IMP PMID:29386132
- Casp3: ISO PMID:28412870
- Gpr22: ISO PMID:24937127
- Slc25a19: ISO from ClinVar PMID:25741868
- Gad1: ISO PMID:1924335
- Ppp1r3a: ISO from ClinVar PMID:25741868
- Foxp3: ISO from ClinVar PMID:11137993
- Cel: ISO from ClinVar PMID:25741868
- Il10 (interleukin 10): ISO PMID:22802947
- Tfpi: ISO PMID:8914465
- Gata6 (GATA binding protein 6): ISO from ClinVar PMID:22158542
- Cyp2c65: ISO PMID:16303885; ISO PMID:16788382
- Arpc3: ISO PMID:26504501
- Phip: ISO from ClinVar PMID:28492532
- Aldob: IEP PMID:11904435
- Csf1r (colony stimulating factor 1 receptor): ISO PMID:32724427
- a: EXP from CTD PMID:1473152; IAGP PMID:10426381
- Plin1: ISO from ClinVar PMID:18414213
- Aoc3: ISO from CTD PMID:23154672
- Tlr4: ISO PMID:15632890; ISO PMID:19210958
- Insig2: treatment, ISO PMID:12624180
- Cyp11b1: ISO PMID:11687612
- Fn1: ISO PMID:11213886; ISO from CTD PMID:20551625
- Ahi1: ISO from ClinVar PMID:28492532
- Icam1: ISO PMID:19394054
- Kif1a: ISO from CTD PMID:23776493; ISO from ClinVar PMID:25741868
- Cav1: ISO from ClinVar PMID:25741868
- Nppb: onset, ISO PMID:23733199
- Gm25541: ISO from ClinVar PMID:38484052
- Pik3r1: ISO from ClinVar PMID:23810378
- Ptprd: disease progression, ISO PMID:21767287
- Tmem67: ISO from ClinVar PMID:19466712
- Mir222: ISO PMID:32194220
- Mafa: treatment, ISO PMID:23801580
- Prom1: ISO PMID:11237753
- Adrb1: ISO from CTD PMID:18378355
- Cybb (cytochrome b-245, beta polypeptide): ISO from CTD PMID:23723366
- Egfr: ISO PMID:27411924
- Abcc8: ISO from ClinVar PMID:10204114; ISO PMID:16416420
- Pon1: ISO from CTD PMID:16229851
- Sod3: ISO PMID:12830380
- Dcaf17: ISO from ClinVar PMID:25741868
- Gc: ISO PMID:20054029; ISO PMID:26642710
- Syne1: ISO from ClinVar PMID:25741868
- Grin2b: ISO from ClinVar PMID:25741868
- Cdh1: ISO PMID:27411924
- Hnf1a: ISO from ClinVar PMID:10027594
- Mir145a: ISO PMID:28051023
- Tdo2: ISO PMID:3899109
- Adipoq: ISO from CTD PMID:12860835
- Rfx6: ISO from ClinVar PMID:18414213
- Ggt1: ISO PMID:17888134
- Clock: IAGP from MouseDO
- Il6: IDA PMID:19120268; ISO PMID:19139294; ISO PMID:19442860 | susceptibility, ISO PMID:18689695
- Duox2: ISO from ClinVar PMID:12110737
- Ntrk2: ISO from ClinVar PMID:28492532
- Ins2: EXP from CTD PMID:19775285; IAGP PMID:16799061; ISO from CTD PMID:11446671; 4 more
- Aqp1: ISO PMID:19748503
- mt-Atp6: ISO from CTD PMID:18273840
- Ptf1a: ISO from ClinVar PMID:25741868
- mt-Nd4l (NADH dehydrogenase 4L, mitochondrial): ISO PMID:7603516
- F3: ISO PMID:8914465; ISO PMID:9212353
- Lipc: ISO from ClinVar PMID:12777476
- Ogt: ISO from ClinVar PMID:25741868
- Prmt7: ISO from ClinVar PMID:28492532
- Tcf7l2: ISO PMID:19585101
- Tnfrsf8 (tumor necrosis factor receptor superfamily, member 8): IAGP PMID:10192335
- Bbs2: ISO from ClinVar PMID:11567139
- Adcy3 (adenylate cyclase 3): treatment, ISO PMID:23018249
- Dyrk1b: ISO from ClinVar PMID:25741868
- Hnf4a: ISO from ClinVar PMID:10051618; ISO from ClinVar PMID:10227563; ISO from ClinVar PMID:10331424
- Mc4r: ISO from ClinVar PMID:10199800
- F7 (coagulation factor VII): ISO PMID:10899350; ISO PMID:10910004
- Pomc: ISO from CTD PMID:19153526; ISO from ClinVar PMID:25741868
- Lmna: ISO from ClinVar PMID:10587585; ISO from ClinVar PMID:12057196
- Thbs2: ISO from CTD PMID:23723366
- Ksr2: ISO from ClinVar PMID:24209692
- Slc2a3: ISO PMID:10086067
- Ptgs2: IDA PMID:15885672; ISO from CTD PMID:15885672
- Itpr1: susceptibility, IAGP PMID:21565852
- Il33: ISO PMID:28412870
- Lep: ISO from ClinVar PMID:25741868
- Gnas: ISO from ClinVar PMID:25741868
- Hes5: ISO PMID:30886104
- Sirt1: ISO from CTD PMID:24894401
- Wfs1: ISO from ClinVar PMID:10521293; ISO PMID:23595122 | onset, ISO PMID:28860598
- Nat2: ISO PMID:16397907
- G6pdx: ISO PMID:24865682
- Tars2: ISO from ClinVar PMID:25741868
- Bbs5: ISO from ClinVar PMID:25741868
- Hgf: ISO PMID:16186340
- Alpk1 (alpha-kinase 1): ISO from CTD PMID:27542954
- Hes1: IEP PMID:30886104
- Alms1: ISO from ClinVar PMID:18154657
- Gstm1: susceptibility, ISO PMID:16927413
- Klf11 (Kruppel-like transcription factor 11): ISO from ClinVar PMID:15774581
- Hmgcr: ISO PMID:15476492
- Sod1: ISO from CTD PMID:23786522
- Ucp3 (uncoupling protein 3 (mitochondrial, proton carrier)): ISO PMID:17587402
- Sim1: ISO from ClinVar PMID:21512513
- Ano5 (anoctamin 5): ISO from ClinVar PMID:22336395
- Il2ra: ISO PMID:18503494
- Gnb1: ISO from ClinVar PMID:25741868
- Lcat: ISO from ClinVar PMID:25741868
- Lmf1: ISO from ClinVar PMID:25741868
- Vps13b: ISO from ClinVar PMID:25741868
- Gsr: ISO PMID:22540111
- Cyp51: ISO PMID:10876162
- Mmp3: ISO PMID:11159210
- Glis3: ISO from ClinVar PMID:18414213
- Serpine1: treatment, ISO PMID:10910004
- Slc2a1: ISO PMID:10022440
- Hfe: ISO PMID:30651232
- Ptpn1: ISO PMID:22688339
- Gpihbp1: ISO from ClinVar PMID:21816778
- Bbs4: ISO from ClinVar PMID:28492532
- Irs1: ISO from CTD PMID:10591678
- Fxn (frataxin): IAGP PMID:12925693; ISO PMID:8815938
- Apob: ISO from ClinVar PMID:10388479; ISO PMID:2352345
- Cd40lg: ISO PMID:17635572
- Gck: ISO from ClinVar PMID:10426385; ISO from ClinVar PMID:10447526; ISO PMID:11372010
- Apoe: treatment, ISO PMID:17192461
- Insr: ISO from ClinVar PMID:10084586; ISO PMID:18925540; ISO from ClinVar PMID:2211730
- Ica1: ISO PMID:7918678
- Slc19a2 (solute carrier family 19 (thiamine transporter), member 2): ISO PMID:10391221; ISO from ClinVar PMID:19643445
- Ganab: ISO from ClinVar PMID:25741868
- Slc29a3: ISO from ClinVar PMID:25741868
- Dicer1: IMP PMID:22216196
- Kif5b: ISO from CTD PMID:23776493
- Acp1: ISO PMID:8620937
- Poc1a: ISO from ClinVar PMID:25741868
- Srd5a2: ISO PMID:12749121
- Neurod1 (neurogenic differentiation 1): ISO from ClinVar PMID:12639765
- Pmm2: ISO from ClinVar PMID:10386614
- Pax4: ISO from ClinVar PMID:15509590; ISO from ClinVar PMID:25741868
- Abcg2: ISO PMID:28679589
- Mfn2: ISO from ClinVar PMID:25741868
- Blk: ISO from ClinVar PMID:18414213
- Ift74: ISO from ClinVar PMID:28492532
- Dnajc3: ISO from ClinVar PMID:25741868
- Ada: treatment, ISO PMID:25955284
- Agpat2 (1-acylglycerol-3-phosphate O-acyltransferase 2): ISO from ClinVar PMID:11967537
- Cep290: ISO from ClinVar PMID:25741868
- Ppara: IAGP from MouseDO
- Socs1: ameliorates, IDA PMID:15100317
- Gipr: ISO PMID:15582721
- Rac1: ISO from CTD PMID:23723366
- Cx3cr1: IMP PMID:23307960
- Ncf1 (neutrophil cytosolic factor 1): ISO from CTD PMID:23723366
- Kcnq1 (potassium voltage-gated channel, subfamily Q, member 1): ISO from ClinVar PMID:10090886
- Hnf1b: ISO from ClinVar PMID:19639018
- Nr1i3: ISO from CTD PMID:20869355
- Cpb2: ISO PMID:14983223
- Ift172: ISO from ClinVar PMID:28492532
- Mmp10: ISO PMID:11159210
- Gstt1: susceptibility, ISO PMID:16002077
- Gh: ISO PMID:1132599; ISO PMID:19463895
- Hey1: IEP PMID:30886104; ISO PMID:30886104
- Mir7b: exacerbates, ISO PMID:32544883
- Bmal1: IAGP from MouseDO
- Nr1i2 (nuclear receptor subfamily 1, group I, member 2): ISO from CTD PMID:20869355
- Slc22a12: ISO PMID:28679589
- Itga2: ISO PMID:17466965
- Hbb-b1: disease progression, ISO PMID:34868942
- Mir221 (microRNA 221): ISO PMID:32194220
- Map3k5: ISO from CTD PMID:16731828
- Ccl5: ISO PMID:18385799
- Cpt1a: ISO from CTD PMID:19233164
- Pten (phosphatase and tensin homolog): ISO PMID:16961925
- Zfp57: ISO from ClinVar PMID:18414213; ISO from CTD PMID:18622393
- Myo1e: ISO from ClinVar PMID:28492532
- Abca1: ISO from ClinVar PMID:28492532
- Gpr162: ISO PMID:24937127
- Timp1: ISO PMID:19506087
- Vim: ISO PMID:27411924
- Pdx1: IEP PMID:18682608; ISO from ClinVar PMID:10545530
- Hadh: ISO from ClinVar PMID:22662265
- Fuca1: ISO PMID:3609421
- Cdkal1: ISO PMID:19741467
- Apoc3: ISO PMID:2352345
- Cyb5r4: IMP PMID:15247412
- Pogz: ISO from ClinVar PMID:25741868
- Igf1: ISO PMID:22133301
- Crebbp: ISO from ClinVar PMID:25741868
- Gpx3: IDA PMID:18562625; IEP PMID:18936159
- Lepr: ISO from CTD PMID:15028607; ISO from ClinVar PMID:25741868
- Marco: IEP PMID:27630197
- Nr0b2: ISO PMID:17259388
- Ep300: ISO from ClinVar PMID:25741868
- Lrba: ISO from ClinVar PMID:25741868
- Apoc2: ISO PMID:2352345
- Ager: susceptibility, ISO PMID:23396398
- Mir142: ISO PMID:32544883
- Cd36: IEP PMID:17551591
- Tgfb1: ISO PMID:27411924
- Htra1: ISO PMID:27411924
- Lrp1: treatment, ISO PMID:22889684
- Slc2a2: ISO from ClinVar PMID:25741868
- Cat: ISO from CTD PMID:11117918
- Vwf: treatment, IDA PMID:19722571

Genes annotated directly: ISO from ClinVar (6):
- Atad3a (ATPase family, AAA domain containing 3A)
- Cubn (cubilin)
- Letm1 (leucine zipper-EF-hand containing transmembrane protein 1)
- Mttp (microsomal triglyceride transfer protein)
- Prkar1a (protein kinase, cAMP dependent regulatory, type I, alpha)
- Sin3a (SIN3 transcription regulator family member A)

Shown not to apply (4):
- Gnb3 (guanine nucleotide binding protein (G protein), beta 3)
- F7 : no association, ISO PMID:15258325
- Mthfr (methylenetetrahydrofolate reductase)
- Vdr (vitamin D (1,25-dihydroxyvitamin D3) receptor)
